GO term: myosin heavy chain binding
Species: Bos taurus
Database: Gene Ontology annotations
Description: Binding to a heavy chain of a myosin complex.
Identifier: GO:0032036
Parent terms: is a myosin binding
Aspect: molecular function
Evidence codes: IBA biological aspect of ancestor; IEA electronic annotation

Genes annotated directly (5):
- CORO1A (coronin 1A): enables, IEA
- MYL12A (myosin, light chain 12A, regulatory, non-sarcomeric): enables, IBA
- MYL12B (myosin, light chain 12B, regulatory): enables, IBA; IEA
- A0A3Q1M4D4: enables, IBA
- NKD2 (NKD inhibitor of WNT signaling pathway 2): enables, IEA
